Organism: Mus musculus
Source: miEAA, GO Annotations indirect mature

microRNAs (1):
- mmu-miR-124-3p

microRNA set: descending aorta development (GO:0035906)
